# retinitis pigmentosa 33

Organism: Rattus norvegicus
Source: Rat Genome Database disease ontology annotations
Evidence codes: ISO sequence orthology

A retinitis pigmentosa that has material basis in mutation in the SNRNP200 gene on chromosome 2q11.

Genes annotated directly (1):
- Snrnp200 (small nuclear ribonucleoprotein U5 subunit 200): ISO from CTD; ISO from OMIM; ISO from ClinVar PMID:23847139

Identifier: DOID:0110366
Synonyms: RP33; SNRNP200-RELATED CONDITION; SNRNP200-RELATED DISORDERS; SNRNP200-RELATED DOMINANT RETINOPATHY
Parent terms: is a autosomal dominant disease; is a retinitis pigmentosa
